GO term: regulation of nucleotide-binding domain, leucine rich repeat containing receptor signaling pathway
Species: Gallus gallus
Database: Gene Ontology annotations
Description: Any process that modulates the frequency, rate, or extent of a nucleotide-binding domain, leucine rich repeat containing receptor signaling pathway (NLR) pathway.
Identifier: GO:0070424
Parent terms: is a regulation of cytoplasmic pattern recognition receptor signaling pathway
Regulates: regulates nucleotide-binding domain, leucine rich repeat containing receptor signaling pathway
Child terms with annotated genes: negative regulation of nucleotide-binding domain, leucine rich repeat containing receptor signaling pathway (3); positive regulation of nucleotide-binding domain, leucine rich repeat containing receptor signaling pathway (1); regulation of nucleotide-binding oligomerization domain containing 1 signaling pathway (2); regulation of nucleotide-binding oligomerization domain containing 2 signaling pathway (4)
Aspect: biological process
Evidence codes: IEA electronic annotation

Genes annotated directly (1):
- SLC15A4 (solute carrier family 15 member 4): involved in, IEA

Further genes annotated to more specific terms (3):
ERBIN, PTPN22, TNFAIP3
